# Atypical teratoid rhabdoid tumor

Organism: Homo sapiens
Source: Orphanet rare diseases and associated genes

A rare, highly malignant central nervous system (CNS) rhabdoid tumor (RT) found almost exclusively in children.

Associated genes (1):
- SMARCB1 (SWI/SNF related BAF chromatin remodeling complex subunit B1): disease-causing somatic mutation(s)

Identifier: ORPHA:99966
Parent terms: is a Embryonal tumor of neuroepithelial tissue; is a Soft tissue sarcoma; is a Pediatric soft tissue sarcoma; is a Pediatric nervous system cancer
